Phenotype: abnormal larynx morphology
Species: Mus musculus
Database: Mouse Genome Informatics, Mammalian Phenotype annotations of single-gene genotypes
Description: any structural anomaly of the organ of voice production located between the pharynx and the trachea
Identifier: MP:0002249
Parent terms: is a abnormal respiratory system morphology
Child terms with annotated genes: abnormal laryngeal cartilage morphology (29); abnormal laryngeal mucosa morphology (1); abnormal laryngeal muscle morphology (3); larynx stenosis (3); abnormal subglottis morphology (1)

Genes whose perturbation gives this phenotype (11):
- Dsg3 (desmoglein 3): Dsg3<sqk>/Dsg3<sqk> PMID:25542773
- Ltap1 (lipid transport auxiliary protein 1): 4933434E20Rik<tm1a(EUCOMM)Wtsi>/4933434E20Rik<tm1a(EUCOMM)Wtsi>
- Psph (phosphoserine phosphatase): Psph<tm1a(EUCOMM)Hmgu>/Psph<tm1a(EUCOMM)Hmgu>
- Bmp5 (bone morphogenetic protein 5): Bmp5<se>/Bmp5<se> PMID:24539717
- Dlx5 (distal-less homeobox 5): Dlx5<tm1Jlr>/Dlx5<tm1Jlr> PMID:10433912
- Hoxa3 (homeobox A3): Hoxa3<tm1Mrc>/Hoxa3<tm1Mrc> PMID:1673020
- Atp11a (ATPase, class VI, type 11A): Atp11a<tm1a(KOMP)Wtsi>/Atp11a<tm1a(KOMP)Wtsi>
- Hoxa5 (homeobox A5): Hoxa5<tm1Rob>/Hoxa5<tm1Rob> PMID:9441679
- Fstl1 (follistatin-like 1): Fstl1<tm1.1Ning>/Fstl1<tm1.1Ning> PMID:21482757
- Plg (plasminogen): Plg<tm1Jld>/Plg<tm1Jld> PMID:8929539
- Sh3pxd2a (SH3 and PX domains 2A): Sh3pxd2a<tm1b(EUCOMM)Wtsi>/Sh3pxd2a<tm1b(EUCOMM)Wtsi>

Further genes annotated to more specific terms (28):
Rspo2, Dlx6, Spdef, Gtf2ird1, Bmper, Pbx1, Satb2, Sall3, Sox2, Aldh1a2, Foxc1, Myog, Rai1, Fbln1, Rarg, Rxra, Eya1, Bmp7, Zic3, Rara, Pax9, Pkd1, Chrd, Sox9, Gli3,
Tbx1, Fgfrl1, Tshz1
